microRNA set: mmu00053 Ascorbate and aldarate metabolism
Species: Mus musculus
Database: miEAA, miRWalk Pathways mature

microRNAs (9):
- mmu-miR-758-3p
- mmu-miR-19b-3p
- mmu-miR-149-5p
- mmu-miR-340-5p
- mmu-miR-362-5p
- mmu-miR-34b-5p
- mmu-miR-9-5p
- mmu-miR-181a-5p
- mmu-miR-301b-3p
